# IDP catabolic process

Organism: Homo sapiens
Source: miEAA, miRPathDB GO Biological process mature

microRNAs (3):
- hsa-miR-323b-3p
- hsa-miR-615-3p
- hsa-miR-6865-3p
